Organism: Homo sapiens
Source: Harmonizome dataset GO Biological Process Annotations 2025
Set type: biological process
Association: gene-biological process associations from curated gene annotations
Measurement: association by literature curation

Genes (10):
CAMLG, DOCK10, DOCK11, GAPT, LYN, MEF2C, NCKAP1L, PPP2R3C, TNFAIP3, TNFRSF13B

Gene list: B cell homeostasis
The process of regulating the proliferation and elimination of B cells such that the total number of B cells within a whole or part of an organism is stable over time in the absence of an outside stimulus. (Gene Ontology, GO_0001782)
Link: http://amigo.geneontology.org/amigo/term/GO:0001782
